# TSHZ3 (teashirt zinc finger homeobox 3)

Organism: Homo sapiens
Source: ChEA3 tissue library, circulatory
Content: genes co-expressed with the factor in samples of this tissue

Co-expressed genes (300):
ALDH1L2, SH3PXD2A, ARHGEF40, COL1A2, SSC5D, DENND2B, FAM168A, EMILIN1, COL1A1, ADAMTS2, GLI2, TEAD3, DACT1, COL16A1, LGALS3BP, GLIS3, CREB3L1, COL6A3, ADAM12, TGFBI, ITGA11, NFIX, GXYLT2, FBLN5, THPO,
GLIS1, MXRA8, LMO4, VDR, UNC5B, MRAS, MACROH2A2, CDK14, B3GNT9, OSMR, TEAD1, LOXL1, COL3A1, EPHB3, NXPH4, AEBP1, DIPK1A, FBN1, PCDHGB5, MBOAT2, COL6A2, VASN, RP11-48O20.5, ZCCHC24, SLC6A9,
ADCY7, SLC2A10, C1S, CLMP, LARP6, C3, FZD7, SEMA3C, UST, MSC, KCTD11, GPC6, CCDC80, COL6A1, SEC24D, GRAMD2B, MRC2, C1R, PKNOX2, ZFHX4, YAP1, BACE1, HEG1, MEIS3, HEPH,
SLC16A2, ROBO1, CDKN2B, B4GALT4, FSTL1, PCOLCE, THBS2, NPAS4, DNAJC22, NPTN, RECK, SNX30, KIF26B, PTGS1, PRRX1, CACNG7, SLC35B3, DPYSL3, MN1, SIPA1L1, FKBP9, DDR2, COL5A2, PKD2, IL11,
INHBE, IRS1, ATP6V1B1, C17orf107, GLT8D2, ACOX2, TPBG, PRKD1, SYNC, ITGBL1, SHOX2, AZIN2, L3HYPDH, ARL1, ARHGEF25, FBXL22, CFB, ECM1, C22orf46P, LGR4, VCAN, SERPINE2, SNX33, NR3C1, MAP9,
KIAA1755, GPR176, TNS3, MFAP3L, SV2A, EPB41L1, MFAP5, CDH2, CHAC1, SMIM10L2B, CNOT6LP1, ANKRD13A, RP11-29H23.5, SIDT2, NTF4, SERPINH1, VANGL2, LOX, PID1, C1QTNF1, ASS1, PTGIS, OLFML3, PRKAB2, SLC13A3,
MSRB3, CSDC2, RAB31, CCDC8, ADM2, EFEMP2, EVC, COL5A1, GATA6, PRKCA, SNAI2, GFPT2, SLC1A5, LIMA1, CCDC89, CNN1, UTP14C, CD200, TMEM117, JDP2, B4GALT1, GOPC, TRIM61, PRR16, CALD1,
APPL2, CALU, PARVA, STRADB, EDIL3, PPIEL, TM6SF2, ARNT2, CYS1, TAGLN, ZHX3, CDH11, ATP2C1, FZD2, SYTL5, SIM2, PKDCC, COL4A4, SMARCD3, SMIM14, PI16, RAB23, C14orf132, NDEL1, ASNS,
KDELR3, FRS2, LRP1, HLCS, CERCAM, FKBP10, LPAR1, FGF11, CTBS, BRSK1, HDDC2, IL1R1, MEOX1, NHS, ACO1, TSKS, FN1, BAG2, LMO7, SH2D4A, NTM, LINC02693, GARS1, EDA2R, INHA,
ORMDL3, DACT3, CUX1, TPST1, PHGDH, PCDHGC3, SEZ6L2, PPP3CB, VWA1, RUNX2, JRKL, ITM2C, SLC31A1, CIMAP1C, PLPP1, PTPN13, PSAT1, RNF112, ZKSCAN7, FRMPD4, TMEM87B, KIRREL1, RASL11B, MCU, HERPUD1,
FAS, CHPF, TIMP2, INHBA, MDFIC, GGT7, BMP1, PRRC1, CTIF, FIBIN, MR1, MAP1A, RAB7B, MYH13, CPS1, FGF2, AC098614.2, AZI2, CLEC11A, TSEN15, PCDHGA3, ARHGAP42, TRAM1, RHBDD1, LRP12,
DERL1, SFRP1, MTHFD2, COPZ2, PDGFC, PACS1, ATP13A3, PCK2, TICAM2, ADAMTS12, BMPR1A, FERMT2, ASPH, PODNL1, PCDHB6, CHRD, TBX3, VLDLR, BDNF, NKAIN4, MSX2, GATA4, P4HA1, MPZL1, MAGED4
